Organism: Homo sapiens
Source: MSigDB 2026.2.Hs, GO biological process

Members (6):
CDA UCK1 UCK2 UCKL1 UPP1 UPP2

Gene list: GOBP_UMP_SALVAGE
UMP salvage
Exact source: GO:0044206
